impairments
Homo sapiens, Harmonizome dataset GeneRIF Biological Term Annotations

Set type: biological term
Association: gene-biological term associations from literature-supported statements describing functions of genes
Measurement: association by literature curation

Genes (67):
- RAD51 (RAD51 recombinase)
- PRODH (proline dehydrogenase 1)
- GDNF (glial cell derived neurotrophic factor)
- CACNA1C (calcium voltage-gated channel subunit alpha1 C)
- DCDC2 (doublecortin domain containing 2)
- DDAH2 (DDAH family member 2, ADMA-independent)
- TSPEAR (thrombospondin type laminin G domain and EAR repeats)
- DRD4 (dopamine receptor D4)
- STAT1 (signal transducer and activator of transcription 1)
- MECP2 (methyl-CpG binding protein 2)
- GNB3 (G protein subunit beta 3)
- G6PD (glucose-6-phosphate dehydrogenase)
- DRD2 (dopamine receptor D2)
- SHOX (SHOX homeobox)
- SNCAIP (synuclein alpha interacting protein)
- CST3 (cystatin C)
- HTR6 (5-hydroxytryptamine receptor 6)
- NR3C1 (nuclear receptor subfamily 3 group C member 1)
- MAPT (microtubule associated protein tau)
- GYS1 (glycogen synthase 1)
- LDLR (low density lipoprotein receptor)
- F2 (coagulation factor II, thrombin)
- IL17A (interleukin 17A)
- APOA1 (apolipoprotein A1)
- GHRL (ghrelin and obestatin prepropeptide)
- ALDH2 (aldehyde dehydrogenase 2 family member)
- ERRFI1 (ERBB receptor feedback inhibitor 1)
- DTNBP1 (dystrobrevin binding protein 1)
- ALK (ALK receptor tyrosine kinase)
- APOE (apolipoprotein E)
- ABCA7 (ATP binding cassette subfamily A member 7)
- SLC6A15 (solute carrier family 6 member 15)
- ANKK1 (ankyrin repeat and kinase domain containing 1)
- PRKDC (protein kinase, DNA-activated, catalytic subunit)
- GRIN1 (glutamate ionotropic receptor NMDA type subunit 1)
- PSEN1 (presenilin 1)
- HTR1A (5-hydroxytryptamine receptor 1A)
- DAOA (D-amino acid oxidase activator)
- BPI (bactericidal permeability increasing protein)
- KRAS (KRas proto-oncogene, GTPase)
- SLC5A5 (solute carrier family 5 member 5)
- HTR2A (5-hydroxytryptamine receptor 2A)
- PECAM1 (platelet and endothelial cell adhesion molecule 1)
- OXTR (oxytocin receptor)
- APP (amyloid beta precursor protein)
- PRNP (prion protein (Kanno blood group))
- CHUK (component of inhibitor of nuclear factor kappa B kinase complex)
- BECN1 (beclin 1)
- COMT (catechol-O-methyltransferase)
- SCN1A (sodium voltage-gated channel alpha subunit 1)
- PABPN1 (poly(A) binding protein nuclear 1)
- BACE1 (beta-secretase 1)
- PPP1R1B (protein phosphatase 1 regulatory inhibitor subunit 1B)
- ZNF804A (zinc finger protein 804A)
- KIAA0319 (KIAA0319)
- FMR1 (fragile X messenger ribonucleoprotein 1)
- BRDT (bromodomain testis associated)
- SEMA3D (semaphorin 3D)
- SNCA (synuclein alpha)
- IRF7 (interferon regulatory factor 7)
- FGF2 (fibroblast growth factor 2)
- MC4R (melanocortin 4 receptor)
- RTN4R (reticulon 4 receptor)
- TACR3 (tachykinin receptor 3)
- GAD2 (glutamate decarboxylase 2)
- SLC6A3 (solute carrier family 6 member 3)
- IL6 (interleukin 6)
